PFOCR Pathways 2023
Organism: Homo sapiens
Source: Enrichr
Each entry lists genes read from a pathway figure of a published paper.

PMC5490578 F7: PLTP, CETP, TG, PON1, APOE, LCAT, APOD
PMC5490603 F2: MYD88, IRAK2, STAT3, TRAF6, TRADD, IRAK1, FOXP3, JAK2
PMC7728579 F2: CBS, TST, ETHE1, SUOX, C2
PMC5490640 F5: CD40, TRAF6, OTUD7B, TRAF3, TRAF2
PMC5490640 F7: TRIM5, TRIM6, TRIM25, TRIM65, TRIM56, TRIM12C
PMC5491788 F9: CYP27A1, CYP7B1, CYP7A1, CYP8B1, FGFR4
PMC549180 F2: BAD, PTEN, GRB2, MTOR, SHE
PMC5492169 F9: GAB1, PTPN12, HRAS, PIN1, RAF1, CD99
PMC5492466 F3: COQ4, PIGQ, XK, TKT, GPI, CS
PMC5492501 F4: PAK2, BAD, FAS, NMT2, BAX, FADD, BID, NMT1
PMC5493925 F3: IFNE, CYLD, IRF3, FADD, TRAF2, TANK
PMC6689321 F3: AR, GSK3B, CDK6, RHEB, CDK4, TSC2, TSC1, GRB2
PMC4572424 F2: SMAD4, STAT1, STAT3, SMAD7, ICAM1
PMC5494974 F3: EGR1, JUN, CDK6, CDK4, MYC, CDK2, ATM
PMC4361071 F1: NOTCH3, NOTCH4, NOTCH1, EGF, NOTCH2, FURIN
PMC4038542 F1: C4B, C5, C6, C7, C9, TCN1, C4A
PMC5495464 F3: IGF2R, EGF, IRS1, STAT3, IGF1, MTOR, EGFR, IGF1R
PMC4467136 F5: NOTCH3, PTCRA, TP53, HES1, NCSTN, NUMB
PMC5496266 F2: HDAC4, LOX, AKT3, PDGFC, IGF1
PMC7774932 F7: FABP3, FABP4, PPARA, PPARG, PPARD
PMC5496628 F1: IRS1, IRS2, TXNIP, TSC2, TSC1, MTOR
PMC5496785 F1: SHH, SMO, PTCH1, GLI2, GLI1, GLI3
PMC5496883 F3: KCNJ6, ABCC9, KCNQ5, RAC2, AGER, CDC42
PMC5499174 F1: RHEB, MYC, AKT1, PTEN, SIK2, TSC1, PDK1
PMC5499621 F10: TGFB1, SMAD3, SMAD2, SP1, SMAD4, NOX4
PMC5499671 F3: SMAD3, SMAD2, SMAD4, TGFBI, SMAD7, TGFBR2, FOXP3
PMC7916426 F1: TJP2, PC, FGF15, PCX, ATP8B1, FGF19, CYP7A1, FGFR4
PMC5499698 F3: RHEB, RPS6, PTEN, TSC2, TSC1
PMC7057934 F7: GSK3B, PAK1, ROCK1, BAD, BAX, PLCG1, PDK1
PMC5500819 F1: POMT1, POMT2, MGAT5, POMGNT2, POMGNT1
PMC5501134 F5: ROBO4, SRC, CDH5, SLIT2, RAC1, SLIT3, ARF6, ROBO1
PMC8068079 F2: PCNA, POLB, PARP1, MMUT, XPC, POLG
PMC5501176 F3: STK11, HDAC1, ATM, PPARGC1A, SIRT1, NFKB1, MTOR, VEGFA
PMC5501176 F4: STK11, RHEB, PDPK1, TSC2, TSC1, RICTOR
PMC5501233 F1: EHD2, EHD3, ELF4, RFT1, EHD1
PMC5501640 F1: GSK3B, BOC, SMO, SUFU, GLI2, GLI1, GLI3
PMC5501684 F4: AR, IL4, CD40, CD4, TH, CAD, TNF, CDA
PMC5501684 F5: IL4, CD4, TH, CD48, IL18, CP
PMC5501721 F1: PIK3CA, PTEN, MMUT, RICTOR, MTOR
PMC4916901 F1: RNF168, ATM, PRC1, RNF8, BMI1
